FSBP (Homo sapiens): relations recorded in curated interaction databases

FSBP interacts with A2M (BioGRID) [PMID 35831314]; ANKRD36BP1 (IntAct/BioGRID) [PMID 25416956]; ATF1 (BioGRID) [PMID 25192599]; ATPAF2 (IntAct/BioGRID) [PMID 25416956, 25910212]; BAAT (BioGRID) [PMID 24412244]; CCDC33 (BioGRID) [PMID 16189514]; CD2BP2 (IntAct/BioGRID) [PMID 17353931]; CDC23 (IntAct/BioGRID) [PMID 16189514, 25416956]; COPS6 (BioGRID) [PMID 21145461]; CPNE5 (BioGRID) [PMID 28514442, 33961781]; CSNK1E (BioGRID) [PMID 16189514]; CUL3 (BioGRID) [PMID 35563538]; DCLRE1B (IntAct/BioGRID) [PMID 24981860]; DMC1 (BioGRID) [PMID 18718930]; DYRK2 (BioGRID) [PMID 16189514]; EGLN3 (BioGRID) [PMID 26972000]; ELOA (IntAct/BioGRID) [PMID 19060904]; ENKD1 (IntAct/BioGRID) [PMID 25416956]; FKBP5 (BioGRID) [PMID 35271311]; FUS (BioGRID) [PMID 25192599]; GMCL1 (IntAct/BioGRID) [PMID 25416956]; GORASP2 (BioGRID) [PMID 16189514]; H3C1 (BioGRID) [PMID 36089195]; H3C10 (BioGRID) [PMID 36089195]; H3C11 (BioGRID) [PMID 36089195].
FSBP interacts with H3C12 (BioGRID) [PMID 36089195]; H3C2 (BioGRID) [PMID 36089195]; H3C3 (BioGRID) [PMID 36089195]; H3C4 (BioGRID) [PMID 36089195]; H3C6 (BioGRID) [PMID 36089195]; H3C7 (BioGRID) [PMID 36089195]; H3C8 (BioGRID) [PMID 36089195]; HECW2 (BioGRID) [PMID 24163370]; HNRNPC (IntAct/BioGRID) [PMID 30021884]; HNRNPCL2 (IntAct/BioGRID) [PMID 30021884]; HNRNPM (IntAct/BioGRID) [PMID 30021884]; HTT (IntAct) [PMID 32814053]; IGFBP3 (BioGRID) [PMID 24412244]; LNX1 (IntAct/BioGRID) [PMID 16189514, 29892012, 32296183]; MAF1 (BioGRID) [PMID 28514442]; MDM2 (BioGRID) [PMID 25384516]; MDM4 (BioGRID) [PMID 25384516]; MYO15B (IntAct/BioGRID) [PMID 16189514, 25416956]; NIF3L1 (IntAct/BioGRID) [PMID 19060904]; NUDT18 (IntAct/BioGRID) [PMID 19060904]; PLCG2 (IntAct/BioGRID) [PMID 25814554]; PRKAA1 (IntAct/BioGRID) [PMID 25416956]; PSMA1 (IntAct/BioGRID) [PMID 16189514, 19060904]; PTEN (BioGRID) [PMID 30631154]; RAD51 (BioGRID) [PMID 10851248, 16428451, 18718930].
FSBP interacts with RIBC2 (BioGRID) [PMID 16189514]; SFRP2 (BioGRID) [PMID 24412244]; SH2D2A (IntAct/BioGRID) [PMID 25814554]; SUMO1 (IntAct/BioGRID) [PMID 21516116, 25416956]; TCEANC (IntAct/BioGRID) [PMID 16189514, 25416956]; TIPARP (BioGRID) [PMID 35439318]; TRAPPC6A (BioGRID) [PMID 16189514]; TRMO (BioGRID) [PMID 24412244]; UBE2I (BioGRID) [PMID 16189514]; WRN (BioGRID) [PMID 17118963]; ZNF580 (BioGRID) [PMID 16189514].